# small intestine adenocarcinoma

Organism: Xenopus laevis
Source: Alliance of Genome Resources disease annotations
Evidence codes: IEA electronic annotation

A small intestine carcinoma that derives from epithelial cells of glandular origin.

Associated genes (3):
- gstm1.S (glutathione S-transferase mu 1 S homeolog): implicated via orthology, IEA based on GSTM1 (Hsa)
- map2k1.S (mitogen-activated protein kinase kinase 1 S homeolog): implicated via orthology, IEA based on MAP2K1 (Hsa)
- map2k1.L (mitogen-activated protein kinase kinase 1 L homeolog): implicated via orthology, IEA based on MAP2K1 (Hsa)

Identifier: DOID:4906
Synonyms: small intestinal adenocarcinoma
Parent terms: is a adenocarcinoma; is a small intestine carcinoma
